Medulloblastoma
Homo sapiens, Harmonizome dataset DISEASES Text-mining Gene-Disease Association Evidence Scores 2025

A malignant neoplasm that may be classified either as a glioma or as a primitive neuroectodermal tumor of childhood (see NEUROECTODERMAL TUMOR, PRIMITIVE). The tumor occurs most frequently in the first decade of life with the most typical location being the cerebellar vermis. Histologic features include a high degree of cellularity, frequent mitotic figures, and a tendency for the cells to organize into sheets or form rosettes. Medulloblastoma have a high propensity to spread throughout the craniospinal intradural axis. (From DeVita et al., Cancer: Principles and Practice of Oncology, 5th ed, pp2060-1). A malignant, invasive embryonal neoplasm arising from the cerebellum. It occurs predominantly in children and has the tendency to metastasize via the cerebrospinal fluid pathways. Signs and symptoms include truncal ataxia, disturbed gait, lethargy, headache, and vomiting. There are four histologic variants: classic medulloblastoma, desmoplastic medulloblastoma, large cell medulloblastoma, and medulloblastoma with extensive nodularity and advanced neuronal differentiation. (from NCI Thesuarus) (Experimental Factor Ontology, EFO_0002939)

Set type: disease
Association: gene-disease associations from automated text-mining of biomedical literature
Measurement: association by text-mining

Genes (1746):
SHH, PTCH1, SMO, GLI1, SUFU, MYCN, GLI2, TP53, MYC, CTNNB1, GLI3, ATOH1, OTX2, PROM1, PTCH2, SMARCB1, AKT1, NES, EGFR, SOX2, PIK3CA, PTEN, IHH, PIK3CG, IDH1,
PIK3CB, PIK3CD, CCND1, H3-3B, MTOR, OLIG2, BMI1, COMMD3-BMI1, DDX3X, GFAP, CDKN2A, H3C12, SMARCA4, EGF, ERBB2, SYP, MGMT, TERT, BCL2, NF1, EZH2, PDGFRA, ATRX, CDK6, YAP1,
H3C13, H3-5, H3-4, NEUROD2, BRAF, STAT3, HDAC9, KDM6A, GAPDH, BRD4, DHH, GFI1, EWSR1, HHIP, TGFB1, NOTCH1, CASP3, GFI1B, H3-3A, CDK4, POU5F1, NANOG, MDM2, CD44, KBTBD4,
KCTD11, ACTB, FGF2, MSI1, IDH2, FOXR2, PRDM6, KRAS, ATM, HDAC1, GSK3B, PPM1D, NOTCH2, NTRK3, CDH1, KMT2C, SNCAIP, PARP1, HIF1A, CCND2, BIRC5, AXIN1, SRC, CDKN1A, KIAA1549,
CHEK1, MYCL, SNAI1, IGF1R, GPR161, BRCA2, KDM1A, RBFOX3, IL13RA2, PAX3, BRCA1, FUT4, CDK2, IGF2, AURKA, LIN28A, PXDN, NEUROD1, PXDNL, NTRK1, BCL2L1, PDGFRB, RELA, HGFAC, ZIC1,
ABL1, JAG1, ALK, NF2, REST, CD274, HNF4A, MET, KIF3A, CD99, ENO2, CDKN2C, ASCL1, CD8A, E2F1, CDK1, KLF4, ANXA5, EP300, KMT2D, CCNL2, CHEK2, DICER1, BARHL1, KIT,
FOXM1, CD276, ABCG2, SFRP1, CXCR4, MAPK3, MMP9, JUN, FABP7, PAX6, CASP8, SOX9, ESR1, H3C2, PLK1, AXIN2, ZMYM3, KIF7, ARID1A, CD24, PCNA, IGF1, CD34, ZEB1, CDKN1B,
BAX, KAT2B, ERBB4, CREBBP, DNMT1, CCNB1, KCNH5, MMP2, IL6, NRAS, DKK1, SNAI2, NUMBL, FGFR1, CTDNEP1, KDR, TCHP, FOXO1, CDH2, MCL1, EPHA2, CXCL12, NUMB, CD4, GAS1,
RPS6KB1, PALB2, PIK3C3, HIC1, ARL13B, HDAC2, FBXW7, KDM4C, LEF1, EZHIP, BRD2, IFT88, DAXX, CDKN2B, MYB, PRKACB, PRKACA, PRKDC, TNF, PRKACG, FOXG1, KMT2A, WEE1, NFKB1, RASGRP3,
HES5, FSTL5, JAG2, BRD3, CD99L2, HSP90AB1, WNT1, SOX4, DLL1, CCNA2, NGFR, IFNG, RAD51, BMP4, CASP9, BTRC, KCTD21, FGF8, L3MBTL3, WNT5A, HSP90AA1, HGF, KDM6B, ERBB3, WIF1,
FN1, ABCB1, WNT3A, CTCF, L1CAM, FLT3, RHOA, HRAS, MSH6, CREB1, KCNA1, RASSF1, NTRK2, HDAC6, MLH1, LIN28B, NCAM1, CDK7, FGF4, HHAT, RCOR1, MAP2K1, MDM4, NOTCH3, PMS2,
CSNK1A1, AR, FGF17, FGF9, PAX7, HEY1, TSC2, SIRT1, DNMT3A, SMARCA2, FGF5, H3C3, JAK2, CCNA1, MN1, ALDH1A1, AURKB, FGF10, CTLA4, ALB, CRX, SUZ12, BCL2L11, FGF20, RBPJ,
BRDT, KAT6A, FGF3, SMAD4, FGF16, IL2, DLL3, PTPRC, CYCS, KAT2A, FGF6, DLL4, NGF, GABRA5, FGF22, FGF18, CDK5, MSH2, TP53BP1, FGF7, OTX1, RAD50, XRCC4, LGR5, TUBB3,
SPOP, KAT8, APC, TTYH1, PDGFB, CD47, LMX1A, PECAM1, TWIST1, MXD3, BOC, MYOD1, DVL1, LATS1, CUL3, NEUROG1, LHX2, RB1, DROSHA, EPAS1, EPCAM, SMAD3, IGLL5, MSI2, ACVR1,
EIF4E, MYOG, ARID1B, XIAP, FOS, WT1, RUNX1, H2BC21, ZIC2, BDNF, CD19, NKX2-2, DNMT3B, EHMT2, LIG4, EPHB2, SETD2, FGF13, H2AC18, PBRM1, TOP2A, SOX10, PHOX2B, STK11, PDLIM3,
FLT1, HDAC3, KDM4B, STAT1, BRPF1, H2AC20, CCL2, TNFRSF10B, CFLAR, DKK2, NOTCH4, INS, CSF2, PRAME, NBN, ARHGAP36, BCL6, PHC3, PGF, PAX5, MAML1, SDHC, BANF1, H4C7, IRS1,
RHD, FOXO3, CXCL8, YY1, NUTM1, HIP1, EOMES, SOX11, H4C6, FASLG, PTPN11, PTK2, CDC42, LOX, HDAC4, RET, MLLT3, PDGFA, H2AX, BCR, HOXA9, SKP2, ITGA6, PMAIP1, PKM,
XRCC5, TEAD1, LRP5, ETV6, KDM4A, H3C6, IL1B, SCML2, PCGF1, XRCC6, THBS1, PRMT5, TYR, NRP1, CDON, PAX2, CDH17, CUL1, CDC25A, MAML3, KDM5C, CCNE1, RARA, ODC1, ABCC1,
ZEB2, PTGS2, FGFR3, LDHA, NFIB, NCOR1, WNT2, CSF1R, L3MBTL2, CCK, EIF4EBP1, CDK9, DNAH8, NTF3, HES1, MAML2, LASP1, MEIS1, TCF4, MMP14, CDKN3, LHX1, SLC2A1, DYRK1A, KAT5,
GSE1, ITGB1, FGFR2, LATS2, OLIG1, PDCD1, KLRK1, ROS1, HDAC11, PIK3R1, SMAD2, IL10, TBL1X, IGFBP3, GPC2, SMARCE1, CALB1, KIF14, TBP, SMARCC1, PDCD4, TNFSF10, KDM5A, MCM3, AGO2,
LMO1, TGFBR2, TNFRSF9, NPM1, CDKN1C, BTG2, USP7, DOT1L, SST, KDM2B, POTEF, POLE, APEX1, ARRB1, CCN2, CUL4A, MMUT, RUNX2, AKT2, E2F2, ARID2, SAV1, SKP1, TAL1, HK2,
DMBT1, TIMP3, STK36, NEK2, FAS, KCTD1, NEO1, KDM5B, SPP1, GRK2, MAPK1, TMC6, TNFRSF10A, HDAC5, AXL, MYBL1, IDO1, FUBP1, MCM7, E2F3, PVR, AKT3, SRY, ARRB2, RPS6KB2,
PCGF2, FOXA2, S100B, YBX1, ETS1, TGFB2, HLX, PGR, EGR1, DGCR8, TBR1, USP37, SETD1A, SUV39H1, SIX1, WNT7A, KCTD6, LOC102723407, GLB1, TET2, COX8A, EPHA1, FOXP3, PRUNE1, CD28,
MITF, IL4, IRF2BP2, PLAU, WDR5, PTF1A, POU3F2, CDC20, VIM, CCND3, HSPA4, DKK4, MELK, CDC25C, TK2, CA9, PPARG, GRB2, IL15, S100A4, CCR2, WNT3, JAK1, CHD7, PRMT1,
STAT5B, STAT5A, HMGA2, CSF3, RASA1, SIRPA, ITGAM, FANCA, RNF2, SHC1, FRZB, EIF2AK3, HDAC8, VCL, TP73, HPRT1, CD247, INSM1, SMARCC2, DNTT, TGFA, EYA1, SSTR2, MAMLD1, KAT6B,
NFIA, CCN1, SDHB, NDRG1, MECP2, CSNK2A2, FBXL17, LIF, PHGDH, APAF1, PIWIL4, ETV1, SRSF1, STMN1, DVL2, VEGFC, IMPG2, BECN1, SKA3, EFNB1, DES, RPS6KA1, ASPM, CD38, GPC3,
DCX, LRP6, SOX1, SLC1A2, GBX2, TWSG1, CDK20, RNF220, EHMT1, THY1, MED27, INSR, DIABLO, ACTL6A, UHRF1, CENPE, BIRC2, CCNE2, GATA2, GNAS, NEUROG2, DYRK1B, ELAVL1, RICTOR, OFD1,
SMARCA1, ID1, PIK3C2B, CHGA, MXI1, MAPK8, DKK3, FZD4, PIWIL1, TOP1, GAB1, RAF1, ZNF521, GPR68, LGALS4, SMARCA5, SP1, GATA3, MXD1, GNAQ, RPTOR, HAVCR2, IRF1, RELN, FLNA,
KCTD5, CSF1, CALM3, GADD45A, B2M, MUTYH, FOXA1, FUS, TULP3, CD68, NTSR1, SLC16A1, KITLG, MDC1, SLCO6A1, PRKCA, RBBP5, CCL5, CALML3, MMP7, FANCD2, RUNX3, BCCIP, MAP4K4, PLK4,
NFKBIA, L3MBTL1, GZMB, KDM1B, AFP, CD163, TACC1, CALML4, GABRA6, CDC6, TET1, PLAGL2, KCNA3, CALML6, SRRT, CDT1, GRM4, FOSL1, KCTD12, CALML5, EPHA7, SPINT2, IFNB1, SAG, MAP2,
CDCA7L, EIF4G1, XPO1, LMO2, PLAUR, ASH2L, ADAM10, IGFBP2, RAB23, HUWE1, TYMS, PATZ1, ZIC4, TRRAP, PXN, SLIT3, ID4, PCNT, KDM3B, ISL1, CCNB3, UNC5D, CDH5, AIF1, SETD7,
SCUBE2, COL1A2, NEDD9, TGFBR1, VTN, FLT4, XRCC1, BCOR, APP, CSPG4, RPS6KA3, IRF2, ESR2, EIF4E3, TLX3, PGK1, FOXP1, SGK1, BMP2, SMYD4, KCTD8, MYBL2, LDB1, IL13, CTAG1B,
EIF4A1, CDC25B, GSTP1, LAG3, ETV4, GPR37L1, KMT5A, NTN1, BRD7, EFNB2, QKI, ROCK1, CNTN2, TACC3, BUB1B, CASP7, MNT, POLD1, BCORL1, ULK3, SIRAL1, NFIC, EN1, ID3, WNT6,
FOXF1, IFNA1, CBX7, KDM7A, MCM5, FADD, RAD51C, IL1A, BRD9, NSD1, RAD21, RBL2, RABIF, MEN1, FANCC, EED, PDCD1LG2, SMAD7, SHROOM2, GRM1, PTPRZ1, CD80, SDC1, APPBP2, TJP1,
BBC3, RING1, MCM6, H1-0, ICAM1, KRT75, NECTIN1, MYF5, DHFR, PI3, EPHB1, ATR, HAND2, CTBP1, PBX1, RBBP4, KCTD15, VHL, PRF1, TNKS, CNP, CTCFL, MYH14, CAV1, TFRC,
EZR, LMNB1, RBX1, TOP2B, PRKCI, CD46, STUB1, HNRNPK, SPOPL, WNT7B, PDGFD, TRAF7, NNAT, CNEP1R1, SFRP2, EMX2, CD86, FGFR4, MUC1, CD33, ACTL6B, HEY2, TEK, NDP, SLC1A5,
ANXA8, KCNH1, CDK8, ADGRB1, NRBP2, HSPB1, PIK3C2G, DDB1, GPR137, ATG5, FANCG, LCK, RPS6KA2, MKI67, NEURL1, WNT4, PTGDS, EFNA1, COL18A1, STAT6, ZYX, EML4, ERCC1, ANXA2, CXCL10,
XPO5, FASN, ALCAM, HSPA5, SALL2, MCM4, EFNA5, NHLH1, JARID2, AMER1, BMP7, NTF4, IFT172, SLIT2, HBEGF, CD40, BEND2, HDAC10, MMP1, PGBD5, TERF1, KLF5, BCAT1, EIF4A2, DAPK1,
ELAVL3, FYN, CD1D, EPHA4, SETMAR, GLS, STMN2, CBFA2T3, XRCC2, ABCB5, FZD2, TIMP2, NCOR2, ERVW-1, FZD8, MMP3, KHDRBS2, GABPA, NKX2-1, KDM4D, EN2, MAGEA1, TEAD4, S100A6, GJA1,
MAB21L2, NOG, WNT11, EVC2, EFNB3, IGF2BP1, SETD1B, PRDM1, MAPK7, KDM2A, HSPB3, REL, PLG, NCOA2, SMARCD3, DUX4, PAF1, RPS6, CEACAM5, BCAN, RAD17, CUL4B, MAPT, SALL4, SAP18,
RECQL4, MAD2L1, EBF1, CLDN5, EEF2K, PLEK2, GATA1, TEAD2, FZD5, GSK3A, GRM8, CAMTA1, HSPB2, CFL1, NSD2, FZD7, CEP70, SPARC, TCF3, NFE2L2, CIP2A, WRN, MSLN, KMT2E, FAT1,
KLK3, NUP98, WNT2B, AREG, TNFRSF4, ASPG, ERV3-1, MTSS1, KIF3B, SSX2, ERVFRD-1, MEIS2, HNMT, EFNA2, PTTG1, SLC2A3, CEBPA, PLEK, PRDX3, ADAM17, FGF1, ALDH7A1, HNRNPA1, GNA12, IL3,
NFIX, CDK12, POSTN, MAX, COL1A1, ARG1, POMC, TNFRSF1A, FANCM, TCF12, WWTR1, BARD1, GLS2, BCL11B, NUCLEOLIN, CTBP2, TAF9, KCTD17, MAF, IKZF1, RBM24, UTY, EEF1D, SDHA, SOCS3,
PTHLH, PIAS3, INPP5E, ILK, TNKS2, CNBP, KIF11, TCF7L2, EEF2, DHX9, NRG1, ZBTB18, RAG2, CXCL9, SERPINB1, KCTD16, PDGFC, KDM3A, USP9X, TH, IFT20, SMARCD2, SEPTIN14, JMJD6, KAT7,
FOXD3, CHKA, BIRC3, SEMA3A, SSRP1, TIGIT, FZD1, HMGCR, PHF10, BMPR1A, TIMP1, CRABP2, FOLH1, CXCL1, L1TD1, CAMKMT, KRT5, ERCC2, IL13RA1, CFL2, CHD9, USP28, IL7, FOXC1, CXCR1,
CSNK2B, TIAM1, SNCA, DDX17, ZUP1, ZFHX4, CYP3A4, GAP43, GSTM1, KEAP1, PDPN, EXO1, PTK2B, DLX2, JUND, CHD4, BSG, EPN1, PDE4A, PHOX2A, STAG2, ID2, ARNT, PTN, ITGAV,
NRP2, DDX1, DAB2IP, LDB2, MAPK14, TXN, SIRT6, SIN3A, RNF43, CCNB2, WASL-DT, ASXL1, PARD6B, CD70, CEP164, STAT2, ALPP, PSMD5, FHIT, RHEB, CDC45, FOXP2, SET, PDE4DIP, GDNF,
OLIG3, TLE1, ZBTB17, KCTD10, SMYD3, PTPRD, RYK, MBD2, FOXC2, PTGDR, CRMP1, AMBRA1, AHR, FZD9, SLC5A5, FLI1, SERPINE1, LIFR, RAD52, CASD1, CTTN, PMEL, SOX8, ZBTB16, ADAR,
SPI1, CTSB, BUB1, NRARP, EFNA4, PORCN, NT5E, SIRT2, HLA-A, ASCL2, DPY30, KIF27, CIC, IKBKB, SIX3, BCL2L2, PLAGL1, SSX1, FCGR3A, EPHB4, USP47, ACYP2, FOXF2, SEMA6A, PTBP1,
UNC5B, HES6, SLC1A3, GPS2, RARB, HOXC6, FRS2, GPC1, CXCR2, INVS, KCTD7, CEP131, DYRK2, AMOT, RACK1, H2AZ1, BRIP1, CEBPB, SLC16A3, DHFR2, FOXS1, RRM2, TBX1, RSPO1, KCNN4,
S100A10, MZT2B, ROBO1, SOX6, MECOM, SCMH1, ZIC5, NSD3, EIF4A3, ZIC3, SEMA3B, HOXB13, ITGB3, KIF20A, MEF2C, PAXIP1, DKC1, PCGF6, SRF, SEMA3C, ATXN1, HPGDS, GLYATL1, AFF1, MAP3K5,
HNRNPC, KRT14, GATA6, GPATCH2, ZNF423, GNA11, RECK, FAM131B, AGGF1, JAK3, DPF1, MSH3, GLUL, CDKN2D, GDI2, SMAD5, LOXL1, PDK1, TTBK2, TRIM28, CRK, CIT, NME1, HES3, AKR1C3,
CCNT1, TFAP2A, SLC7A5, XPA, CALR, SHKBP1, MAGEA3, FANCI, HOXA5, ENG, HSPA8, APOE, ENC1, MED12, NKX3-1, TFE3, DDX5, UCHL1, CD9, ADCY3, VCAM1, ANPEP, NR2F2, PLAG1, PAK4,
ENO1, TBX2, HCLS1, IL4R, KIF2A, BCAR1, EVC, MAP3K2, FOLR1, BICRA, CCP110, TOP1MT, WDR82, TCF7, ADCYAP1, FOXL1, POLR2A, TLR4, TMPRSS2, FCGR3B, ASNS, RNF8, PSIP1, LNX1, GFER,
GAD1, CX3CR1, TLX1, ATP7A, LEUTX, IRS2, PRTG, ELP1, IRF4, MSX1, NEDD4, BCL9, RBM5, EIF2AK2, PDE4D, IDO2, DDB2, SRSF2, TET3, U2AF1, CIZ1, FCGR1A, FOSL2, IL6R, GDF7,
CHUK, ELP5, IRS4, NR3C1, GATA4, CD177, CD22, FANCB, IL11, GREM1, ELK4, SETDB1, PRKAR1A, HMGA1, SSTR1, UBE4B, PHF5A, RDX, MRC1, NHEJ1, SOS1, TENM1, UNCX, FZD10, EPO,
RRAS, ITCH, CBFA2T2, IGFBP4, IL17A, DPF2, DIAPH1, KCTD3, FURIN, ATF3, PATJ, VEGFB, FOXJ1, GNL3, IRX3, FAT4, PABPC1, EIF5B, FANCF, CHI3L1, PIK3R2, RUVBL2, FOLR2, LRP1B, PDPK1,
FKBP1A, CD27, IGFBP6, NLGN3, ULK1, BARHL2, ROR2, CD63, SLC16A4, RBBP8, DEPTOR, ATG7, KRT8, ASDURF, MRTFA, MKNK2, RELB, LIMK1, IRX1, RHOB, GRIA2, CTRL, NRL, RALA, NRG2,
SOX15, TLE4, DAAM1, PTPN14, MXD4, FOXO4, MLLT10, CNTN6, PRRX1, SMURF1, KRT7, LAMP1, KANSL1, RNF168, CENPV, RAC1, ABCC4, HELLS, SOCS1, CARM1, NKX6-1, EIF5A2, FOXP4, TRIM24, MMP13,
CXXC5, ING4, DHCR7, LRP2, DRD2, CDH11, ETS2, AKT1S1, CCR7, CLDN6, L3MBTL4, AMOTL2, ARHGEF6, DISP1, PHF19, ASCC3, PRL, BCL11A, HIPK2, KRT20, UBC, CHIA, NEU2, STIL, SLX4,
TRIM3, STK3, EPHA3, TLN2, KIF24, ANXA1, CDK5R1, TINF2, IFT27, CRABP1, IGF2BP3, MAP1LC3B, G3BP1, NCOA6, CLCN3, PPARGC1A, ULBP2, PCDH11X, HPSE, NCOA1, ZNF501, KCTD13, NCR3, KRT19, DNMT3L,
FBXO22, HOXA2, PHF20, EBF2, CREB3, NKD1, PPARA, BAP1, POLB, NPC1, ADGRA2, DDX53, CDX2, FH, BLM, SATB2, TEAD3, DDR1, VIP, TPM3, ITGA5, CD36, PAX8, CADM1, NMBR,
UIMC1, USP8, ARL4D, MTA1, CYP1B1, WNT16, VGLL2, NCOA3, AICDA, CCN4, IGFBP5, JMJD1C, BCL7C, CCL3, SCARB1, MYT1L, METTL3, PPP2R2C, CGAS, SYNCRIP, FZD6, TLN1, ZNF629, TSC1, RBBP7,
ZNF44, ADGRG2, TMSB4X, ZNF763, SNAP25, CLU, ZNF436, EREG, SSTR5, SQSTM1, HES4, PDE1C, RASSF5, MCM10, SYCP1, TP63, MSN, ARG2, FANCL, SASS6, MAP3K3, CASP2, H3C14, IL3RA, ENTPD1,
ERCC4, FOSB, MAP2K4, SREBF1, LHX9, ZNF569, RUVBL1, USP13, PTGER4, FOXR1, SOX12, SCRIB, CD226, TNFSF9, IKBKE, E2F4, BIK, KIFAP3, BCL3, EZH1, TPMT, CRBN, TRDMT1, TNFRSF8, EFNA3,
ANGPT2, KCNN3, MME, DYRK3, GLIS2, GSX2, NEFM, PRDM2, EEF1A1, ABL2, KLF6, EFCAB7, ANKRD1, ABCC3, DTX1, SLAMF1, STRN3, DLX5, CLIC1, PRMT6, PPIG, BRD1, HOXD10, IQGAP1, HMOX1,
EME1, CTNNA1, PHF8, GNA13, ZFX, SMARCD1, CDC7, DCLK1, SLITRK1, TK1, EGLN1, KCTD2, GRPR, SLC35B2, BNIP3, TWIST2, TP53INP1, SSTR3, BTK, DSCAM, ANGPT1, ATRIP, CXCR3, TYRO3, PLCG1,
DNM1, MAPKAP1, HNRNPH1, PID1, EGLN3, MEAF6, BTBD10, ESCO2, RIMS1, PCM1, IL18, RTEL1, CAMKK2, RHO, PTTG2, CTDSP1, KHDRBS1, MLLT1, STN1, USP12, PARD3, RPA2, DYNC2H1, CAMK4, U2AF2,
ITGA3, KCTD9, GNRH1, MEF2D, ANKMY2, PSAT1, NDC80, ATF6, ACLY, GABRG1, RPS6KA5, MLST8, IFT80, EMX1, SS18L1, CD200, RAG1, VEGFD, TUG1, RRAS2, CD164, VAV1, PHC1, SF1, MAP3K1,
CHD1, LAMA2, HCK, CHD8, CNTLN, GSX1, DNER, E2F8, PSMA7, SOX17, E2F7, SIX2, MRE11, XBP1, AKR1B10, KCNH2, SPEN, CYLD, KDM4F, POU5F1B, TRIM59
